# dacryocystitis

Organism: Rattus norvegicus
Source: Rat Genome Database disease ontology annotations
Evidence codes: ISO sequence orthology

An acute inflammation of lacrimal passage that is characterized by inflammation of the lacrimal sac, has symptom conjunctivitis and has symptom purulent discharge.

Genes annotated directly (3):
- Atp6ap1 (ATPase H+ transporting accessory protein 1): ISO from ClinVar
- Ccl20 (C-C motif chemokine ligand 20): ISO PMID:23116218
- Il1rn (interleukin 1 receptor antagonist): treatment, ISO PMID:24068863

Identifier: DOID:9938
Synonyms: dacryocystitides
Parent terms: is a lacrimal apparatus disease; is a acute inflammation of lacrimal passage
